Omegasome
Homo sapiens, Harmonizome dataset COMPARTMENTS Text-mining Protein Localization Evidence Scores 2025

Omega-shaped (as in the Greek capital letter) intracellular membrane-bounded organelle enriched in phosphatidylinositol 3-phosphate and dynamically connected to the endoplasmic reticulum. Omegasomes are the first step of the formation of autophagic vacuoles via the pre-autophagosomal structures. (Gene Ontology, GO_1990462)

Link: http://amigo.geneontology.org/amigo/term/GO:1990462
Set type: cellular component
Association: protein-cellular component associations from automated text-mining of biomedical literature
Measurement: association by text-mining

Genes (796):
ZFYVE1, ATG14, WIPI2, RB1CC1, ULK1, PIK3R4, ATG13, ATG16L1, ATG101, WIPI1, ATG12, BECN1, ATG5, GABARAPL1, GABARAPL2, PIK3C3, ATG3, AMBRA1, ATG7, GABARAP, WDR45, UVRAG, ATG10, ULK2, STX17,
NRBF2, VMP1, ATG2A, SQSTM1, CD300C, CALCOCO2, MTOR, RUBCN, NBR1, ATG9A, METAP1, WDR45B, ATG4B, ATG2B, OPTN, MAP1LC3C, PIRT, MAP1S, SNAP29, SH3GLB1, MAP1B, MAP1LC3B, WDFY3, VAMP8, ATG4C,
TFEB, RAB1A, SNX18, EPG5, BNIP3L, MAP1LC3A, PINK1, ATG4D, TAX1BP1, RAB5A, TECPR1, BNIP3, PIK3CB, PIKFYVE, FYCO1, TBC1D14, PIK3CG, LAMP1, CLSTN1, PIK3CA, ATG4A, PI3, RPTOR, PLEKHM1, TMEM41B,
BCL2, ATG9B, FUNDC1, PRKN, RETREG1, MTMR3, CDIPT, EI24, HSPA8, VAMP7, WHAMM, RHEB, TRAPPC8, TSC2, DAPK1, STX7, CCPG1, LAMP2, DRAM1, VAPB, RAB11A, LIN9, EEA1, TBK1, JMY,
SLC6A4, AKT1, MTMR14, MFN2, PACS2, YKT6, TEX264, PI4KB, MTMR6, MLST8, IRGM, RAB7A, VAPA, CAMKK2, RAB33B, STK11, VPS13A, DAPK3, RPS6KB1, BCL2L1, CHMP2A, CISD2, ATL3, CANX, EMC6,
DNAH8, FOXO3, VTI1B, CAPZA2, ULK3, RAB1B, DAPK2, SEC62, SNCA, AKT1S1, PREB, BECN2, CAPZA1, PARL, TRAF6, MAPK8, DEPTOR, SEC16A, LGALS8, FKBP8, TP53, PTEN, TECPR2, VPS37A, RAB10,
EIF2AK3, AGFG1, KLHL20, ESYT2, BCL2L13, PAQR3, USP30, TBC1D5, SH2D3C, GOLPH3, SIRT1, SEC22B, ATG16L2, SNX4, PHB2, ZFYVE26, TFE3, TOMM20, VPS33A, RAB24, GORASP2, MCOLN1, TOLLIP, ULK4, RTN3,
VPS39, VAMP3, USP35, RMDN3, ATF6, CTSS, RICTOR, HDAC6, ZKSCAN3, HSPA5, LMAN1, RAB8A, EIF2S1, CTSB, OSBP, VDAC1, CTSD, HS1BP3, MCL1, UXT, FIS1, EIF4EBP1, ATL2, VPS11, DIRAS3,
ERN1, RAB2A, STK36, CUL3, VPS18, VPS16, ZFYVE27, HIF1A, TP53INP2, PRKAA2, HGS, TBKBP1, USP15, USO1, SNX5, VPS35, GRAMD1A, SEC24B, ABCD3, MYC, SNX7, INS, PNPLA5, KEAP1, FOXO1,
ITPR3, ITPR1, TRIM16, MARCHF5, RABIF, LRSAM1, BPIFB6, SIGMAR1, GOLGA2, SYNJ1, TARDBP, LZTS1, BSCL2, CTTN, MAD2L2, DRAM2, DNM1L, XBP1, SLCO6A1, TRIM5, HMGB1, EXOC8, ATP13A2, EVA1A, HCLS1,
TRAT1, NCOA4, FUS, TGOLN2, RRAGC, SESN1, PLP2, EIF2AK2, JUN, ESYT1, NIPSNAP1, VPS4A, TMOD4, LRRK2, C2CD2L, TSC1, SESN2, INPP4A, MUL1, RAB33A, MFN1, PLEK, IL1B, CYCS, BAX,
WAS, PLEK2, DNAJB12, ARMC3, VCP, ARL8B, PEX5, MFF, TRAPPC11, EDEM1, NUFIP1, SEC13, DDIT4, ERLIN1, FAM89B, PRSS57, HSPA4, RAB9A, SERPINA4, CASP3, SOD1, EGFR, CASP8, OSBPL5, CFAP73,
NLRP3, BAG3, USP6, USP13, BCAP31, STX8, PARK7, RALB, BPIFB3, SPG11, TFRC, PIK3C2B, NEDD4, DNM2, SPECC1, BCL2L11, TBC1D15, RAB18, CASP1, NOD2, CTSL, TOMM70, HSPA9, SNX2, RPS6KB2,
TRIM49, PEX3, CDC16, CCZ1B, SMCR8, RAB35, IL18, RIPK1, ATF4, SEC24D, CALR, AMPH, NFE2L2, NEDD4L, PTK2, ARFIP2, CHMP2B, OSBPL10, GSK3B, CERT1, VAC14, NIPSNAP2, APP, UBQLN2, TMBIM4,
TAMALIN, PRICKLE1, PPP1CA, MTMR2, SH3GL2, CHPT1, OSBPL8, SNX1, HSP90AA1, TFG, TOMM40, SUPT20H, ATP4A, ATP12A, VPS8, GAPDH, DDIT3, TMEM74, ARF1, HSP90AB1, STBD1, CAPZB, STARD3NL, RHOT1, NFKB1,
FIG4, TIGAR, SAR1A, SNAP23, TOM1, TNF, WDR41, EP300, ACE2, TSG101, PEX2, RAB26, ST8SIA1, SEC61A1, ARL5B, PMAIP1, IFNG, MTM1, RUBCNL, RETREG3, TBC1D2, SMPD1, PLIN3, RETREG2, INPP4B,
PGAM5, IL6, BIN1, RIPK3, WDR73, IGF1, SNX17, OTUD7B, TGFBRAP1, RIGI, TBC1D25, SNX14, IFNB1, POTEF, RTL10, CFLAR, SRC, RRAGA, URB2, CEPT1, GPAT4, PLIN2, PMCH, OR4D11, TCHP,
GORASP1, PHB1, RAB7B, INF2, EGF, PPARGC1A, NCF4, BCL2L2, ERO1A, STARD3, RAB32, NLRP4, NSF, RAB8B, PSEN1, OS9, ATM, STAT3, CFTR, RAB23, ERLIN2, KIF5B, SCOC, RAB29, AMFR,
PISD, WAC, RAB39B, STX5, STX16, SH2D3A, ANXA2, TLR4, FAM170A, PPP1R16A, MAP3K5, STIM1, CD4, TGFB1, LGALS3, MYO6, SAXO6, PDPK1, GRAMD2A, STUB1, BRCA1, TPCN2, ENDOU, PLEKHA3, TRIM50,
ZUP1, CD8A, DYNLL1, SPIRE1, TXNDC9, AASDH, PIP5K1B, NPC1, HSPB8, TMEM59, PRKACB, SNX9, ARIH1, ACTA1, EFNA5, SPNS1, ESX1, RNF26, PRKACG, PRKCA, PPM1D, USP19, AUP1, TBC1D7, IRS1,
SMURF1, ORAI1, MAPKAP1, TMPRSS2, SYNJ2, MAP3K7, RNF5, LARP1, TANK, EIF2AK4, RAB4A, DENND3, USP33, PIK3C2A, TRIM55, ARF6, MYD88, MCU, ATP2A2, STX4, RAB12, USP8, WDR81, BNIP1, IFIH1,
CASP9, CLTCL1, MAPKAPK2, IRF3, INPP5E, TP53BP2, CALM3, ARFIP1, SHISA5, RAB40AL, MAVS, CTRL, HUWE1, TM9SF1, CALML4, CALML6, CALML5, PHLPP1, CALML3, PIK3R5, BCL11B, PXDNL, PXDN, RRAGD, AIM2,
LAPTM4B, FBF1, NOD1, COPB1, CTNNB1, PRKAA1, XIAP, RABGEF1, RAC2, AGPAT5, ACSL4, IFNA1, MADD, SH3GL1, CALCOCO1, ETNPPL, CUL4B, FKBP7, CKAP4, PTDSS1, INPPL1, NLRX1, RASD2, STK4, DNAJB1,
USP9X, RNF115, VPS26A, PPP1R9A, RPS6, CLTC, KAT5, VAMP2, COL4A5, ERC2, NRAS, DNPEP, NAPSA, IL1A, TBC1D20, ABL1, TRIM59, ISG15, SNAP25, PITPNM1, SH3GL3, PI4KA, SNX6, GLIPR2, BMP7,
IKBKB, PRKAB1, SNX3, BIRC2, MAPK1, SH2D1B, RNF216, PPARA, ATP6AP1, PLEKHA1, URB1, IKBKG, CYTH1, VPS13C, MAPT, FADD, NFE2, RTN1, SIRT3, INPP5K, VPS28, EXOC2, OGT, VPS29, MLKL,
NHSL1, PDZD8, PRR5, BRAF, SUMO1, MCOLN3, CAV1, MYH14, TBC1D1, PICALM, DCTN1, PLSCR3, TLR2, LGALS4, APAF1, SERPINA1, GCG, TLR7, BAG1, VPS37D, MAP1LC3B2, RRAGB, SNX19, TIMD4, SESN3,
TMEM106B, CDC42, RBX1, RGS19, CUL4A, TNFRSF1A, FASLG, PPEF2, VPS26B, FOXK1, DIABLO, KAT8, PARP1, UBR4, PRKCD, SAMTOR, PNPLA2, RAB3A, TRAPPC3, APEX2, TFEC, PIK3R2, RABEP1, SIRT2, CYBB,
ASZ1, FKBP1A, H1-8, SNAP47, SNX13, PPP1CB, ERVW-1, GTPBP4, SYNGAP1, HAP1, FBXO7, TBC1D8, RAB11FIP1, SEC23IP, TRAPPC5, PEMT, INPP5B, CHMP1B, PRKD1, MBTPS2, PPP1R15A, TTI1, SIAH1, DACT1, LCLAT1,
CACTIN, TBC1D17, CFL2, HMOX1, FLCN, CXCL8, HDAC9, WDFY1, ING3, TRIM28, SEC61B, TBC1D9B, FOXO4, CHKA, CLINT1, PIK3C2G, TXN2, GRAMD1C, RAB14, RTN4, KDELR1, CARM1, VPS13D, SEC31A, SEC63,
RAB36, TRAF3, PGK1, NPC2, MAPK3, HDAC1, MON1B, ATXN3, RHOT2, ARL6IP1, INPP5D, RUSC2, STX3, CHMP4B, VPS72, OSBP2, FURIN, MITF, BCAS3, SNAPIN, RUFY4, MIURF, NLRC4, PIK3R3, BLOC1S1,
TRIB3, PRKAB2, KIF1A, TRIM21, CHUK, DICER1, FLYWCH2, MTMR7, HTRA2, TMEM97, TNFSF10, USP20, UBE3A, STX6, PLEKHA8, OSBPL9, PLEKHA2, EIF4E, CCL2, ROCK1, DEDD, SLN, GOLGA4, IL2, IFIT1,
TPCN1, TOMM7, TRIM6-TRIM34, PRKD2, DYNLL2, MBTPS1, PRKD3, PPARG, TRADD, PTPN1, APOE, TLR3, CDIP1, LONP1, STING1, SEL1L, BLTP2, TLR9, USP14, CD63, RNF103-CHMP3
